Organism: Rattus norvegicus
Source: Gene Ontology annotations
Aspect: cellular component
Evidence codes: IBA biological aspect of ancestor; IEA electronic annotation; ISO sequence orthology; ISS sequence or structural similarity

Genes annotated directly (8):
- LOC103694537: part of, IEA; IBA
- Med1: part of, IEA; ISS; ISO
- Med12l: part of, IEA
- Med25: part of, IEA
- Med30: part of, IBA; IEA; ISO
- Nfe2l2 (NFE2 like bZIP transcription factor 2): is active in, ISO
- Ppargc1b (PPARG coactivator 1 beta): part of, ISO
- Uxt (ubiquitously-expressed, prefoldin-like chaperone): part of, IBA

Genes annotated directly: part of, IEA; IBA; ISO (14):
Med19, Med7, Med17, Med14, Med8, Med31, Med18, Med24, Med13, Med27, Med12, Med21, Med22, Med11

Genes annotated directly: part of, IBA; ISO (4):
Ccnc Med28 Thrap3 Med23

Genes annotated directly: part of, IEA; ISO (9):
Cdk8, Med10, Med13l, Med16, Med20, Med26, Med4, Med6, Med9

GO term: mediator complex
A protein complex that interacts with the carboxy-terminal domain of the largest subunit of RNA polymerase II and plays an active role in transducing the signal from a transcription factor to the transcriptional machinery. The mediator complex is required for activation of transcription of most protein-coding genes, but can also act as a transcriptional corepressor. The Saccharomyces complex contains several identifiable subcomplexes: a head domain comprising Srb2, -4, and -5, Med6, -8, and -11, and Rox3 proteins; a middle domain comprising Med1, -4, and -7, Nut1 and -2, Cse2, Rgr1, Soh1, and Srb7 proteins; a tail consisting of Gal11p, Med2p, Pgd1p, and Sin4p; and a regulatory subcomplex comprising Ssn2, -3, and -8, and Srb8 proteins. Metazoan mediator complexes have similar modular structures and include homologs of yeast Srb and Med proteins.
Identifier: GO:0016592
Synonyms: L mediator complex; Srb-mediator complex
Parent terms: is a nuclear protein-containing complex
